primary ciliary dyskinesia 14
Rattus norvegicus, Alliance of Genome Resources disease annotations

A primary ciliary dyskinesia that is characterized by autosomal recessive inheritance with inner dynein arm defect and axonemal disorganization, chronic upper and lower airway infections, and has material basis in homozygous or compound heterozygous mutation in the CCDC39 gene on chromosome 3q26.

Identifier: DOID:0110598
Synonyms: CILD14; primary ciliary dyskinesia 14, with or without situs inversus
Parent terms: is a primary ciliary dyskinesia
Evidence codes: IEA electronic annotation

Associated genes (1):
- Ccdc39 (coiled-coil domain 39 molecular ruler complex subunit): implicated via orthology, IEA based on CCDC39 (Hsa), Ccdc39 (Mmu)
